Muscle fiber splitting
Homo sapiens, Human Phenotype Ontology gene annotations

Fiber splitting or branching is a common finding in human and rat skeletal muscle pathology. Fiber splitting refers to longitudinal halving of the complete fiber, while branching originates from a regenerating end of a necrotic fiber as invaginations of the sarcolemma. In fiber branching, one end of the fiber remains intact as a single entity, while the other end has several branches.

Identifier: HP:0003555
Synonyms: Fiber splitting; Fibre splitting
Parent terms: is a Abnormal muscle fiber morphology

Genes with this phenotype in their diseases (24):
- ABCD3 (ATP binding cassette subfamily D member 3): (OMIM:621446)
- ACTA1 (actin alpha 1, skeletal muscle): Zebra body myopathy (ORPHA:97240, very frequent)
- ADSS1 (adenylosuccinate synthase 1): myopathy, distal, 5 (OMIM:617030, 4/4)
- ALDOA (aldolase, fructose-bisphosphate A): glycogen storage disease due to aldolase A deficiency (OMIM:611881, 1/1)
- ANO5 (anoctamin 5): Anoctamin-5-related limb-girdle muscular dystrophy R12 (ORPHA:206549, frequent)
- CAPN3 (calpain 3): muscular dystrophy, limb-girdle, autosomal dominant 4 (OMIM:618129)
- CHRNB1 (cholinergic receptor nicotinic beta 1 subunit): congenital myasthenic syndrome 2A (OMIM:616313, 1/1)
- COL6A2 (collagen type VI alpha 2 chain): Bethlem myopathy 1B (OMIM:620725, 2/2)
- DNAJB6 (DnaJ heat shock protein family (Hsp40) member B6): autosomal dominant limb-girdle muscular dystrophy type 1D (DNAJB6) (OMIM:603511)
- DYSF (dysferlin): autosomal recessive limb-girdle muscular dystrophy type 2B (OMIM:253601)
- FLNC (filamin C): Muscle filaminopathy (ORPHA:171445, frequent); myofibrillar myopathy 5 (OMIM:609524)
- HSPB8 (heat shock protein family B (small) member 8): myopathy, myofibrillar, 13, with rimmed vacuoles (OMIM:621078, 4/4)
- LDB3 (LIM domain binding 3): myofibrillar myopathy 4 (OMIM:609452)
- MAP3K20 (mitogen-activated protein kinase kinase kinase 20): myopathy, centronuclear, 6, with fiber-type disproportion (OMIM:617760, 1/4)
- MYOT (myotilin): myofibrillar myopathy 3 (OMIM:609200, 1/1)
- NEB (nebulin): nemaline myopathy 2 (OMIM:256030, 1/7)
- NEFH (neurofilament heavy chain): Charcot-Marie-Tooth disease axonal type 2CC (OMIM:616924)
- PLEC (plectin): epidermolysis bullosa simplex 5B, with muscular dystrophy (OMIM:226670, 1/1)
- PLIN4 (perilipin 4): vacuolar Neuromyopathy (OMIM:601846)
- SGCG (sarcoglycan gamma): autosomal recessive limb-girdle muscular dystrophy type 2C (OMIM:253700, 1/1)
- TNXB (tenascin XB): Ehlers-Danlos syndrome due to tenascin-X deficiency (OMIM:606408, occasional)
- TPM2 (tropomyosin 2): congenital myopathy 23 (OMIM:609285, 4/7)
- TRPV4 (transient receptor potential cation channel subfamily V member 4): scapuloperoneal spinal muscular atrophy, autosomal dominant (OMIM:181405)
- TTN (titin): myopathy, myofibrillar, 9, with early respiratory failure (OMIM:603689); Hereditary myopathy with early respiratory failure (ORPHA:178464, frequent)
